Organism: Homo sapiens
Source: Harmonizome dataset DISEASES Curated Gene-Disease Association Evidence Scores
Set type: disease
Association: gene-disease associations by integrating evidence from manual literature curation
Measurement: association by literature curation

Genes (16):
- AR (androgen receptor)
- ATM (ATM serine/threonine kinase)
- BARD1 (BRCA1 associated RING domain 1)
- BRCA1 (BRCA1 DNA repair associated)
- BRCA2 (BRCA2 DNA repair associated)
- BRIP1 (BRCA1 interacting DNA helicase 1)
- CDH1 (cadherin 1)
- CHEK2 (checkpoint kinase 2)
- DIRAS3 (DIRAS family GTPase 3)
- ERBB2 (erb-b2 receptor tyrosine kinase 2)
- NBN (nibrin)
- PALB2 (partner and localizer of BRCA2)
- RAD50 (RAD50 double strand break repair protein)
- RAD51 (RAD51 recombinase)
- STK11 (serine/threonine kinase 11)
- TP53 (tumor protein p53)

Set: breast cancer
A thoracic cancer that originates in the mammary gland. (Human Disease Ontology, DOID_1612)
